Organism: Homo sapiens
Source: TransmiR v3, ChIP-seq

Level 1: binding at a predicted promoter (1):
- hsa-mir-12136

Transcription factor: TOX2 (TOX high mobility group box family member 2)
